# MORF4L2

Organism: Homo sapiens
Source: miEAA, NPInter mature

microRNAs (201):
hsa-miR-29a-3p, hsa-miR-551b-3p, hsa-miR-187-3p, hsa-miR-762, hsa-miR-337-3p, hsa-miR-877-3p, hsa-miR-888-3p, hsa-miR-585-3p, hsa-miR-221-3p, hsa-miR-223-3p, hsa-miR-3119, hsa-miR-421, hsa-miR-96-3p, hsa-miR-490-3p, hsa-miR-452-3p, hsa-miR-586, hsa-miR-132-3p, hsa-miR-34b-3p, hsa-miR-20a-3p, hsa-miR-1246, hsa-miR-154-3p, hsa-miR-23a-3p, hsa-miR-502-3p, hsa-miR-592, hsa-miR-338-3p,
hsa-miR-591, hsa-miR-517-5p, hsa-miR-378c, hsa-miR-626, hsa-miR-517c-3p, hsa-miR-105-3p, hsa-miR-7-2-3p, hsa-miR-3133, hsa-miR-1226-3p, hsa-miR-4255, hsa-miR-1179, hsa-miR-1537-3p, hsa-miR-26b-3p, hsa-miR-4257, hsa-miR-520a-3p, hsa-miR-519e-3p, hsa-miR-3163, hsa-miR-422a, hsa-miR-3128, hsa-miR-376a-5p, hsa-miR-3180-3p, hsa-miR-589-3p, hsa-miR-147a, hsa-miR-1197, hsa-miR-106b-3p,
hsa-miR-548x-3p, hsa-miR-106a-3p, hsa-miR-532-3p, hsa-miR-323b-3p, hsa-miR-3152-3p, hsa-miR-155-3p, hsa-miR-151a-3p, hsa-miR-142-3p, hsa-miR-198, hsa-miR-224-3p, hsa-miR-500a-3p, hsa-miR-1271-5p, hsa-miR-889-3p, hsa-miR-145-3p, hsa-miR-3065-3p, hsa-miR-122-3p, hsa-miR-335-3p, hsa-miR-16-1-3p, hsa-miR-4310, hsa-miR-124-3p, hsa-miR-202-3p, hsa-miR-181c-3p, hsa-miR-708-3p, hsa-miR-513a-3p, hsa-miR-581,
hsa-miR-558, hsa-miR-183-3p, hsa-miR-520d-3p, hsa-miR-7-1-3p, hsa-miR-498-5p, hsa-miR-934, hsa-miR-205-3p, hsa-miR-6893-3p, hsa-miR-4282, hsa-miR-17-3p, hsa-miR-515-3p, hsa-miR-1284, hsa-miR-9-3p, hsa-miR-382-3p, hsa-miR-655-3p, hsa-miR-599, hsa-miR-373-3p, hsa-miR-548p, hsa-miR-548b-3p, hsa-miR-758-3p, hsa-miR-593-3p, hsa-miR-517b-3p, hsa-miR-100-5p, hsa-miR-302c-3p, hsa-miR-30e-3p,
hsa-miR-185-3p, hsa-miR-365a-3p, hsa-miR-15b-3p, hsa-miR-186-3p, hsa-miR-1204, hsa-miR-4272, hsa-miR-1305, hsa-miR-494-3p, hsa-miR-219a-2-3p, hsa-miR-583, hsa-miR-362-3p, hsa-miR-629-3p, hsa-miR-4280, hsa-miR-138-1-3p, hsa-miR-1268a, hsa-miR-3115, hsa-miR-548d-3p, hsa-miR-522-3p, hsa-miR-323a-3p, hsa-miR-20b-3p, hsa-miR-548v, hsa-miR-767-3p, hsa-miR-331-3p, hsa-miR-1276, hsa-miR-545-3p,
hsa-miR-381-3p, hsa-miR-33a-3p, hsa-miR-153-3p, hsa-miR-197-3p, hsa-miR-204-3p, hsa-miR-384, hsa-miR-5688, hsa-miR-656-3p, hsa-miR-378b, hsa-miR-29b-2-5p, hsa-miR-33b-3p, hsa-miR-376c-3p, hsa-miR-4261, hsa-miR-371a-3p, hsa-miR-653-5p, hsa-miR-4289, hsa-miR-3074-3p, hsa-miR-370-3p, hsa-miR-1298-5p, hsa-miR-2278, hsa-miR-616-3p, hsa-miR-130a-3p, hsa-miR-607, hsa-miR-4317, hsa-miR-15a-3p,
hsa-miR-23b-3p, hsa-miR-409-3p, hsa-miR-597-5p, hsa-miR-103b, hsa-miR-30d-3p, hsa-miR-193b-3p, hsa-miR-3168, hsa-miR-466, hsa-miR-524-3p, hsa-miR-378a-3p, hsa-miR-182-3p, hsa-miR-500b-5p, hsa-miR-497-3p, hsa-miR-19a-3p, hsa-miR-891b, hsa-miR-1283, hsa-miR-645, hsa-miR-135a-5p, hsa-miR-135b-3p, hsa-miR-211-3p, hsa-miR-3134, hsa-miR-300, hsa-miR-10b-3p, hsa-miR-661, hsa-miR-222-3p,
hsa-miR-501-3p, hsa-miR-518a-3p, hsa-miR-3135a, hsa-miR-30a-3p, hsa-miR-3123, hsa-miR-527, hsa-miR-1265, hsa-miR-505-3p, hsa-miR-1193, hsa-miR-570-3p, hsa-miR-525-3p, hsa-miR-495-3p, hsa-miR-664a-3p, hsa-miR-4273, hsa-miR-29c-3p, hsa-miR-140-3p, hsa-miR-3141, hsa-miR-1279, hsa-miR-10a-3p, hsa-miR-195-3p, hsa-miR-652-3p, hsa-miR-1269a, hsa-miR-634, hsa-miR-3127-5p, hsa-miR-144-3p,
hsa-miR-219a-1-3p
